# eukaryotic translation initiation factor 3 complex

Organism: Homo sapiens
Source: Harmonizome dataset GO Cellular Component Annotations
Set type: cellular component
Association: gene-cellular component associations from curated gene annotations
Measurement: association by literature curation

A complex of several polypeptides that plays at least two important roles in protein synthesis: First, eIF3 binds to the 40S ribosome and facilitates loading of the Met-tRNA/eIF2.GTP ternary complex to form the 43S preinitiation complex. Subsequently, eIF3 apparently assists eIF4 in recruiting mRNAs to the 43S complex. The eIF3 complex contains five conserved core subunits, and may contain several additional proteins; the non-core subunits are thought to mediate association of the complex with specific sets of mRNAs. (Gene Ontology, GO_0005852)

Genes (16):
- COPS5 (COP9 signalosome subunit 5)
- DDX3X (DEAD-box helicase 3 X-linked)
- EIF3A (eukaryotic translation initiation factor 3 subunit A)
- EIF3B (eukaryotic translation initiation factor 3 subunit B)
- EIF3C (eukaryotic translation initiation factor 3 subunit C)
- EIF3CL (eukaryotic translation initiation factor 3 subunit C like)
- EIF3D (eukaryotic translation initiation factor 3 subunit D)
- EIF3E (eukaryotic translation initiation factor 3 subunit E)
- EIF3F (eukaryotic translation initiation factor 3 subunit F)
- EIF3G (eukaryotic translation initiation factor 3 subunit G)
- EIF3H (eukaryotic translation initiation factor 3 subunit H)
- EIF3I (eukaryotic translation initiation factor 3 subunit I)
- EIF3J (eukaryotic translation initiation factor 3 subunit J)
- EIF3K (eukaryotic translation initiation factor 3 subunit K)
- EIF3L (eukaryotic translation initiation factor 3 subunit L)
- EIF3M (eukaryotic translation initiation factor 3 subunit M)

Link: http://amigo.geneontology.org/amigo/term/GO:0005852
